Organism: Homo sapiens
Source: miEAA, miRTarBase mature

microRNAs (12):
- hsa-miR-5693
- hsa-miR-4507
- hsa-miR-1276
- hsa-miR-146a-3p
- hsa-miR-8057
- hsa-miR-6822-3p
- hsa-miR-34a-5p
- hsa-miR-4766-5p
- hsa-miR-5680
- hsa-miR-760
- hsa-miR-6839-3p
- hsa-miR-3940-5p

microRNA set: HIST1H2BA
